Organism: Homo sapiens
Source: Harmonizome dataset HPO Gene-Disease Associations
Set type: phenotype
Association: gene-phenotype associations by mapping disease genes to disease phenotypes
Measurement: association by data aggregation

Genes (57):
HSPG2, FLNA, ACTG1, KRAS, RPGRIP1L, RPGRIP1, PIK3CA, OCRL, MAP2K2, WDR19, IDUA, NRAS, TMEM67, MOCS2, ADAMTSL2, B9D2, ASXL1, TMEM216, ACTB, TCTN2, CLCF1, KIF11, FGF3, FBLN5, ATP7A,
FBN1, CC2D2A, SLC26A2, TAFAZZIN, TMEM231, GNAS, HRAS, WDPCP, BPNT2, EFEMP2, ELN, MKS1, B9D1, MOCS1, SIM1, MAP2K1, IFT122, SHANK3, LMNA, BRAF, BMP2, TCF4, CEP290, EDN1, PAX1,
AGL, NOTCH2, CRLF1, AIP, PCNT, EYA1, SH3PXD2B

Gene list: full cheeks
Increased prominence or roundness of soft tissues between zygomata and mandible. (Human Phenotype Ontology, HP_0000293)
Link: http://compbio.charite.de/hpoweb/showterm?id=HP:0000293
